Organism: Canis lupus familiaris
Source: Gene Ontology annotations
Aspect: molecular function
Evidence codes: IEA electronic annotation

Genes annotated directly (1):
- TGFBR2: enables, IEA

GO term: transforming growth factor beta receptor activity, type II
Combining with transforming growth factor beta to initiate a change in cell activity; upon ligand binding, binds to and catalyzes the phosphorylation of a type I TGF-beta receptor.
Identifier: GO:0005026
Synonyms: type II TGF-beta receptor activity; type II TGFbeta receptor activity; type II transforming growth factor beta receptor activity
Parent terms: is a transforming growth factor beta receptor activity
